Organism: Homo sapiens
Source: Harmonizome dataset Pathway Commons Protein-Protein Interactions
Set type: interacting protein
Association: protein-protein associations from low-throughput or high-throughput protein-protein interaction data
Measurement: association by data aggregation

Genes (37):
- ADGRB2 (adhesion G protein-coupled receptor B2)
- APP (amyloid beta precursor protein)
- ATF1 (activating transcription factor 1)
- CREBBP (CREB binding lysine acetyltransferase)
- CUTC (cutC copper transporter)
- DIABLO (diablo IAP-binding mitochondrial protein)
- EP300 (EP300 lysine acetyltransferase)
- GABPB1 (GA binding protein transcription factor subunit beta 1)
- GNE (glucosamine (UDP-N-acetyl)-2-epimerase/N-acetylmannosamine kinase)
- HCFC1 (host cell factor C1)
- HDAC1 (histone deacetylase 1)
- HNF4A (hepatocyte nuclear factor 4 alpha)
- KCTD12 (potassium channel tetramerization domain containing 12)
- KEAP1 (kelch like ECH associated protein 1)
- KPNA1 (karyopherin subunit alpha 1)
- LIMCH1 (LIM and calponin homology domains 1)
- MAPK1 (mitogen-activated protein kinase 1)
- MAPK15 (mitogen-activated protein kinase 15)
- MAPK3 (mitogen-activated protein kinase 3)
- MAPK6 (mitogen-activated protein kinase 6)
- MAPK7 (mitogen-activated protein kinase 7)
- MAPK8 (mitogen-activated protein kinase 8)
- MAX (MYC associated transcriptional regulator X)
- MED1 (mediator complex subunit 1)
- MYC (MYC proto-oncogene, bHLH transcription factor)
- NCOA7 (nuclear receptor coactivator 7)
- ONECUT1 (one cut homeobox 1)
- PINX1 (PIN2 (TERF1) interacting telomerase inhibitor 1)
- RAB3GAP1 (RAB3 GTPase activating protein catalytic subunit 1)
- RAB3GAP2 (RAB3 GTPase activating non-catalytic protein subunit 2)
- SP1 (Sp1 transcription factor)
- SP3 (Sp3 transcription factor)
- SUMO2 (small ubiquitin like modifier 2)
- TAF1 (TATA-box binding protein associated factor 1)
- TSEN34 (tRNA splicing endonuclease subunit 34)
- UBC (ubiquitin C)
- YY1 (YY1 transcription factor)

Gene set: GABPA
GA binding protein transcription factor, alpha subunit 60kDa. This gene encodes one of three GA-binding protein transcription factor subunits which functions as a DNA-binding subunit. Since this subunit shares identity with a subunit encoding the nuclear respiratory factor 2 gene, it is likely involved in activation of cytochrome oxidase expression and nuclear control of mitochondrial function. This subunit also shares identity with a subunit constituting the transcription factor E4TF1, responsible for expression of the adenovirus E4 gene. Because of its chromosomal localization and ability to form heterodimers with other polypeptides, this gene may play a role in the Down Syndrome phenotype. Two transcript variants encoding the same protein have been found for this gene. [provided by RefSeq, Oct 2010] (NCBI Entrez Gene Database, 2551)
Link: http://www.ncbi.nlm.nih.gov/gene/2551
